Organism: Homo sapiens
Source: miEAA, NPInter mature

microRNAs (1):
hsa-miR-106a-3p

microRNA set: RP1-278C19.3
